# PMC3564263-msb201265-s7.xls-Down-regulated genes-Cytokinesis

Organism: Homo sapiens
Source: Enrichr library Rummagene signatures
Set type: gene sets mined from supplementary tables of open-access papers
Resource: https://rummagene.com/

Labelled down (16):
ACTB, ACTR2, ANAPC11, DRG2, HK2, IQGAP1, IQGAP3, KIF15, KIF20A, MOB4, MYH9, PCP2, PPIC, PTPN13, PTPN2, VRK1

Study: PMC3564263
